Organism: Homo sapiens
Source: miEAA, GO Annotations indirect mature

microRNAs (2):
hsa-miR-10b-5p, hsa-miR-16-5p

microRNA set: apelin receptor activity (GO:0060182)
